# response to pheromone (GO:0019236)

Organism: Caenorhabditis elegans
Source: WormEnrichr library GO Biological Process GeneRIF
Set type: genes linked to the term through PubMed papers that mention both

Genes (14):
sams-1, srbc-66, lin-40, blmp-1, scd-2, rict-1, daf-2, hsf-1, daf-7, srbc-64, strm-1, daf-16, osm-3, gpa-3
